# glycosaminoglycan metabolic process

Organism: Homo sapiens
Source: miEAA, miRPathDB GO Biological process mature

microRNAs (4):
hsa-miR-422a, hsa-miR-495-3p, hsa-miR-574-3p, hsa-miR-7-1-3p
